# hinge

Organism: Homo sapiens
Source: Harmonizome dataset GeneRIF Biological Term Annotations
Set type: biological term
Association: gene-biological term associations from literature-supported statements describing functions of genes
Measurement: association by literature curation

Genes (66):
RAPGEF4, CSTF2, LAMA3, AKT1, NR1H4, SMC2, CSNK2A1, S100A5, FGFR2, UPP1, S100A1, ELAVL1, NR5A2, AURKA, CBX5, GGA1, DUT, HGF, ARAF, APOA1, RNASE1, AP2B1, ESR1, SP1, ITCH,
F10, SLC18A2, FLNB, CST3, PGR, MSMB, F9, SP7, AK4, KCNA5, GALNT8, RIOX1, APOE, APP, BCL2L2, LHCGR, CSTF3, MMP14, GSDME, SERPIND1, SLC22A1, LGALS3, IGHA1, CDKN1A, CRISP3,
NR5A1, VDR, EGFR, JUN, ATP7B, DMD, CD4, PGK1, PAK4, ELN, IL1RAP, LRRK2, PPARA, PDE4A, TSHR, SLC31A1
